# T84

Organism: Homo sapiens
Source: Enrichr library DepMap WG CRISPR Screens Broad CellLines 2019
Set type: genes whose CRISPR knockout reduces the fitness of a cancer cell line
Resource: https://depmap.org/

Genes (325):
AAAS, AARSD1, ACACA, ACHE, ACLY, ACTR3, ACTR5, ADPRS, ADSS2, ALG12, ANKRD11, ANKS6, APC, ARHGAP23, ARHGEF5, ARHGEF7, ATIC, ATP5PB, B3GAT3, BCCIP, BET1L, BIRC6, BMPR1A, BRD8, BTAF1,
BTF3, CAD, CAMKK2, CAMLG, CCND2, CDC42SE1, CDX2, CENPP, CEP135, CERT1, CHTF18, CHTOP, CNP, CNTNAP1, CNTROB, COA6, COP1, COX10, COX11, COX19, CPAMD8, CPAP, CTAGE9, CTBP2, CTC1,
CTNNB1, CTNNBIP1, CWC25, CYB5R4, DARS2, DDX28, DDX39B, DENND10, DERL2, DET1, DHX29, DNAJA1, DNAJB11, DNM1, DOLPP1, DPH1, DPH2, DPM1, DPM3, DPPA2, DPPA5, DPY30, EAF1, EED, EFNA4,
EFR3A, EIF5AL1, ELOF1, ENSA, EPC1, EPS8L3, ESRRA, EXT2, EXTL1, FABP5, FBXO11, FDFT1, FECH, FEM1A, FERMT1, FIBP, FLII, FLOT1, FMO1, FNDC10, FPGS, FRG2C, FSAF1, FTH1, GABPB1,
GABPB2, GADD45GIP1, GART, GON4L, GPI, GRK2, GTF2F1, GTF2H2, GTF2I, GTPBP8, H2AC17, H2AC7, HAPLN2, HAX1, HCRTR1, HES1, HMGN1, HNRNPA1L2, HOXD13, HSD17B1, HSPA13, IGSF3, ILK, INO80B, INTS12,
IPPK, IQGAP1, IRS2, ITGB5, KATNA1, KCNJ4, KCNK4, KCTD2, KLF5, KLHL3, KRAS, LCE1E, LCN10, LCN6, LCN8, LIMS1, LIN54, LLGL2, LMAN2, LRRC37A2, LSM10, LTB4R2, MAEA, MAP1LC3B, MED31,
MEN1, MEX3A, MIMS1, MORC2, MRM2, MRM3, MRPL1, MRPL23, MRPL24, MRPL37, MRPL44, MRPL46, MRPL47, MRPL48, MRPL51, MRPS18C, MRPS2, MRPS30, MS4A6A, MTERF4, MTG1, MTHFD1, MZF1, NAGLU, NBPF15,
NEK6, NGDN, NIBAN2, NISCH, NKX2-5, NPIPB5, NSUN4, NUFIP1, OBP2A, OPA1, OR3A3, OST4, OVOL2, PAICS, PALM, PDCD6IP, PEF1, PFAS, PIGH, PIGO, PIGV, PIGX, PIK3CA, PLCE1, PMM2,
PODXL, POGLUT1, POLE3, POLG, PRAMEF17, PRAMEF5, PRODH, PRUNE1, PTCD1, PTDSS1, PTMA, PUM1, PXN, QRICH1, RAB10, RAD1, RADIL, RANBP1, RB1CC1, RBM15, RBM33, RCN2, RFC1, RFK, RGMB,
RHEB, RHOF, RMND5A, RNASEH2A, RNH1, RPIA, RPL13A, RPUSD3, RRAD, RREB1, SAMD4B, SCAF4, SCAND1, SELENOK, SEPHS1, SFRP1, SLAMF9, SLBP, SLC20A1, SLC26A11, SLC29A4, SLC2A1, SLC35B2, SLC35G6, SLC3A2,
SLC4A5, SMARCA4, SMARCA5, SNRPB2, SOS1, SP2, SP5, SPATA13, SPICE1, SPOCD1, SPTSSA, SRD5A3, SREBF1, SRM, SSH2, ST13, STAMBP, STN1, STX4, STXBP3, SUCO, SV2A, SYNCRIP, SYT15, TADA1,
TAF12, TAF5L, TAS2R10, TBC1D28, TCF7L2, TEFM, TEPSIN, TFAP4, TIPRL, TM7SF2, TMA7, TMEM97, TOX4, TRIM49C, TSSK3, TTC7A, TUBA3C, TULP1, TUSC2, TVP23C, TYMS, TYW1B, UBE2C, UBE2G2, UBE2J2,
UBE2Z, UCHL5, UMPS, UPF3A, UQCR10, USP4, UXS1, VPS26A, VPS36, VPS72, WBP4, WDR48, WDR83, WDR86, WDR88, WRAP53, XTBD1, XXYLT1, YPEL1, ZC3H11A, ZC3H13, ZFR, ZNF335, ZNF862, ZSWIM7
